GO term: potassium channel complex
Species: Macaca mulatta
Database: Gene Ontology annotations
Description: An ion channel complex through which potassium ions pass.
Identifier: GO:0034705
Parent terms: is a cation channel complex
Child terms with annotated genes: voltage-gated potassium channel complex (74); inward rectifying potassium channel (3); kainate selective glutamate receptor complex (5); mitochondrial ATP-gated potassium channel complex (2)
Aspect: cellular component
Evidence codes: IEA electronic annotation

Genes annotated directly: part of, IEA (9):
- KCNK1 (potassium two pore domain channel subfamily K member 1)
- KCNK4 (potassium two pore domain channel subfamily K member 4)
- KCNQ1 (potassium voltage-gated channel subfamily Q member 1)
- KCNAB1 (potassium voltage-gated channel subfamily A regulatory beta subunit 1)
- CCDC51 (coiled-coil domain containing 51)
- KCNJ11 (potassium inwardly rectifying channel subfamily J member 11)
- AKAP9 (A-kinase anchoring protein 9)
- KCNA5 (potassium voltage-gated channel subfamily A member 5)
- KCNJ8 (potassium inwardly rectifying channel subfamily J member 8)

Further genes annotated to more specific terms (77):
ABCB8, ABCC8, ABCC9, AMIGO1, CALM3, CNTNAP2, CTTN, DPP10, DPP6, GRIK1, GRIK2, GRIK3, GRIK4, GRIK5, HCN1, HCN2, HCN3, HCN4, KCNA1, KCNA10, KCNA2, KCNA3, KCNA4, KCNA6, KCNA7,
KCNAB2, KCNB1, KCNB2, KCNC1, KCNC2, KCNC3, KCNC4, KCND1, KCND2, KCND3, KCNE3, KCNE4, KCNE5, KCNF1, KCNG1, KCNG2, KCNG3, KCNG4, KCNH1, KCNH2, KCNH5, KCNIP1, KCNIP2, KCNIP3, KCNIP4,
KCNJ2, KCNJ3, KCNJ5, KCNJ6, KCNJ9, KCNMA1, KCNMB1, KCNMB2, KCNMB3, KCNMB4, KCNQ2, KCNQ3, KCNQ4, KCNQ5, KCNS1, KCNS2, KCNS3, KCNV1, KCNV2, LOC114669762, LRRC26, LRRC38, LRRC52, LRRC55, MRPS6,
TRAPPC1, VAMP2
